Narrow thorax
Homo sapiens, DisGeNET, all sources

UMLS: C0426790
Class: Finding

Score 0.1 to 0.3 (112):
- ACTA1 (actin alpha 1, skeletal muscle)
- ACTG2 (actin gamma 2, smooth muscle)
- ATP7A (ATPase copper transporting alpha)
- CASR (calcium sensing receptor)
- RUNX2 (RUNX family transcription factor 2)
- SERPINH1 (serpin family H member 1)
- CFL2 (cofilin 2)
- CLCN7 (Cl-/H+ antiporter 7)
- COL1A1 (collagen type I alpha 1 chain)
- COL2A1 (collagen type II alpha 1 chain)
- COL11A1 (collagen type XI alpha 1 chain)
- COL11A2 (collagen type XI alpha 2 chain)
- CTSK (cathepsin K)
- SLC26A2 (solute carrier family 26 member 2)
- EVC (EvC ciliary complex subunit 1)
- FBN1 (fibrillin 1)
- FGFR3 (fibroblast growth factor receptor 3)
- FGFR2 (fibroblast growth factor receptor 2)
- FLNA (filamin A)
- FLNB (filamin B)
- GLI1 (GLI family zinc finger 1)
- GPX4 (glutathione peroxidase 4)
- HSPG2 (heparan sulfate proteoglycan 2)
- IHH (Indian hedgehog signaling molecule)
- INPPL1 (inositol polyphosphate phosphatase like 1)
- ITGA3 (integrin subunit alpha 3)
- KCNJ8 (potassium inwardly rectifying channel subfamily J member 8)
- LBR (lamin B receptor)
- LMNA (lamin A/C)
- NEB (nebulin)
- NEK1 (NIMA related kinase 1)
- PLOD1 (procollagen-lysine,2-oxoglutarate 5-dioxygenase 1)
- POR (cytochrome p450 oxidoreductase)
- PTH1R (parathyroid hormone 1 receptor)
- RMRP (RNA component of mitochondrial RNA processing endoribonuclease)
- RPS19 (ribosomal protein S19)
- SKI (SKI proto-oncogene)
- SOX9 (SRY-box transcription factor 9)
- SRP54 (signal recognition particle 54)
- TPM2 (tropomyosin 2)
- TPM3 (tropomyosin 3)
- UBA1 (ubiquitin like modifier activating enzyme 1)
- PCGF2 (polycomb group ring finger 2)
- NAA10 (N-alpha-acetyltransferase 10, NatA catalytic subunit)
- TNFSF11 (TNF superfamily member 11)
- DCHS1 (dachsous cadherin-related 1)
- KYNU (kynureninase)
- TRIP11 (thyroid hormone receptor interactor 11)
- CHST3 (carbohydrate sulfotransferase 3)
- ADAMTS3 (ADAM metallopeptidase with thrombospondin type 1 motif 3)
- IFT140 (intraflagellar transport 140)
- KIAA0586 (KIAA0586)
- ABCC9 (ATP binding cassette subfamily C member 9)
- TCIRG1 (T cell immune regulator 1, ATPase H+ transporting V0 subunit a3)
- KLHL41 (kelch like family member 41)
- SLC9A6 (solute carrier family 9 member A6)
- SEC23A (SEC23 homolog A, COPII component)
- CRTAP (cartilage associated protein)
- B4GALT7 (beta-1,4-galactosyltransferase 7)
- PUF60 (poly(U) binding splicing factor 60)
- CILK1 (ciliogenesis associated kinase 1)
- SLC35D1 (solute carrier family 35 member D1)
- AGTPBP1 (ATP/GTP binding carboxypeptidase 1)
- PIGN (phosphatidylinositol glycan anchor biosynthesis class N)
- ORC6 (origin recognition complex subunit 6)
- ZBTB20 (zinc finger and BTB domain containing 20)
- IFT172 (intraflagellar transport 172)
- B3GAT3 (beta-1,3-glucuronyltransferase 3)
- INTU (inturned planar cell polarity protein)
- IFT81 (intraflagellar transport 81)
- SNX10 (sorting nexin 10)
- DONSON (DNA replication fork stabilization factor DONSON)
- PAM16 (presequence translocase associated motor 16)
- IFT52 (intraflagellar transport 52)
- SBDS (SBDS ribosome maturation factor)
- DYNC2LI1 (dynein cytoplasmic 2 light intermediate chain 1)
- TMCO1 (transmembrane and coiled-coil domains 1)
- BCOR (BCL6 corepressor)
- DYNC2I1 (dynein 2 intermediate chain 1)
- TRPV6 (transient receptor potential cation channel subfamily V member 6)
- HHAT (hedgehog acyltransferase)
- IFT122 (intraflagellar transport 122)
- ZC4H2 (zinc finger C4H2-type containing)
- KLHL7 (kelch like family member 7)
- LMOD3 (leiomodin 3)
- WDR35 (WD repeat domain 35)
- CC2D2A (coiled-coil and C2 domain containing 2A)
- IFT80 (intraflagellar transport 80)
- WDR19 (WD repeat domain 19)
- TRPV4 (transient receptor potential cation channel subfamily V member 4)
- UPF3B (UPF3B regulator of nonsense mediated mRNA decay)
- FAT4 (FAT atypical cadherin 4)
- DYNC2H1 (dynein cytoplasmic 2 heavy chain 1)
- BBS10 (Bardet-Biedl syndrome 10)
- TTC21B (tetratricopeptide repeat domain 21B)
- MYPN (myopalladin)
- DYNC2I2 (dynein 2 intermediate chain 2)
- NEK9 (NIMA related kinase 9)
- IFT43 (intraflagellar transport 43)
- CANT1 (calcium activated nucleotidase 1)
- EVC2 (EvC ciliary complex subunit 2)
- DNAJC21 (DnaJ heat shock protein family (Hsp40) member C21)
- CCBE1 (collagen and calcium binding EGF domains 1)
- TSLIG3C (tRNA splicing ligase complex subunit 3C)
- CEP120 (centrosomal protein 120)
- AFG2A (AAA ATPase AFG2A)
- ASXL1 (ASXL transcriptional regulator 1)
- TMEM256 (transmembrane protein 256)
- DYNLT2B (dynein light chain Tctex-type 2B)
- AGRN (agrin)
- KBTBD13 (kelch repeat and BTB domain containing 13)
- TMEM256-PLSCR3 (TMEM256-PLSCR3 readthrough (NMD candidate))
